Organism: Rattus norvegicus
Source: Gene Ontology annotations
Aspect: molecular function
Evidence codes: IBA biological aspect of ancestor; IDA direct assay; IEA electronic annotation; ISO sequence orthology; ISS sequence or structural similarity; TAS traceable author statement

Genes annotated directly (18):
- Prmt1: enables, TAS PMID:9642256
- Prmt7: enables, IEA; ISO
- Pcmt1 (protein-L-isoaspartate (D-aspartate) O-methyltransferase 1): enables, IDA PMID:8263531
- Gamt (guanidinoacetate N-methyltransferase): enables, IDA PMID:15533043
- Tmt1b: enables, IEA; ISO
- As3mt: enables, TAS PMID:11790780
- Dcph1 (damage control phosphatase 1): enables, ISS; ISO
- Dnmt1: enables, TAS PMID:12473678
- Mepce (methylphosphate capping enzyme): enables, ISO
- Hemk2: enables, IBA
- Pemt (phosphatidylethanolamine N-methyltransferase): enables, IDA PMID:8344945; IEA; ISO
- Asmt (acetylserotonin O-methyltransferase): enables, IDA PMID:12198599
- Comtd1 (catechol-O-methyltransferase domain containing 1): enables, IBA
- Prmt8: enables, ISO
- Carnmt1 (carnosine N-methyltransferase 1): enables, IEA; ISO
- Pnmt (phenylethanolamine-N-methyltransferase): enables, TAS PMID:12438084
- Suv39h1: enables, ISO
- Prmt3: enables, TAS PMID:9642256

Genes annotated directly: enables, IEA (21):
- Alkbh8
- Bud23
- Eef1akmt1
- Eef1akmt4
- Ftsj1 (FtsJ RNA 2'-O-methyltransferase 1)
- Hemk1
- Inmt (indolethylamine N-methyltransferase)
- Mettl14
- Mettl4
- Mettl5
- Ndufaf5 (NADH:ubiquinone oxidoreductase complex assembly factor 5)
- Nnmt (nicotinamide N-methyltransferase)
- Nop2 (NOP2 nucleolar protein)
- Nsun3
- Nsun4
- Thumpd3
- Tmt1a
- Tpmt (thiopurine S-methyltransferase)
- Trmt11
- Trmt9b
- Zcchc4 (zinc finger CCHC-type containing 4)

Shown not to apply (2):
- Dcph1 : enables, ISS; ISO
- Pcmtd1 (protein-L-isoaspartate (D-aspartate) O-methyltransferase domain containing 1): enables, ISO

Further genes annotated to more specific terms (123):
Alg9, Antkmt, Ash1l, Atpsckmt, Camkmt, Carm1, Comt, Coq3, Dimt1, Dnmt3a, Dnmt3b, Dnmt3c, Dot1l, Dph5, Eef1akmt2, Eef1akmt3, Eef2kmt, Ehmt1, Ehmt2, Emg1, ENSRNOG00000063631, Etfbkmt, Ezh1, Ezh2, Fbl,
Fbll1, Fbxo11, Ftsj3, Gnmt, Hnmt, Hpd, Icmt, Jarid2, Kmt2a, Kmt2b, Kmt2c, Kmt2d, Kmt5a, Kmt5al1, Kmt5b, Kmt5c, Lcmt1, LOC120093070, LOC120093163, Mecom, Mettl1, Mettl13, Mettl15, Mettl16, Mettl18,
Mettl21a, Mettl21c, Mettl22, Mettl23, Mettl2a, Mettl3, Mettl6, Mettl8, Mettl9, Mrm1, Mrm2, Mrm3, Ndufaf7, Nsd1, Nsd2, Nsd3, Nsun2, Nsun5, Nsun6, Ntmt1, Ntmt2, Pcif1, Pcmtd2, Prdm16, Prdm2,
Prdm6, Prdm8, Prdm9, Prmt1l1, Prmt2, Prmt5, Prmt6, Prmt9, Rnmt, Rrp8, Setbp1, Setd1a, Setd1b, Setd2, Setd3, Setd4, Setd5, Setd6, Setd7, Setdb1, Setdb2, Setmar, Smyd1, Smyd2, Smyd3,
Smyd4, Smyd5, Spout1, Suv39h2, Tarbp1, Tfb1m, Tfb2m, Tgs1, Tomt, Tp53bp1, Trdmt1, Trmo, Trmt1, Trmt10a, Trmt10b, Trmt10c, Trmt13, Trmt1l, Trmt2a, Trmt5, Trmt61a, Vcpkmt, Wdr5

GO term: S-adenosylmethionine-dependent methyltransferase activity
Catalysis of the transfer of a methyl group from S-adenosyl-L-methionine to a substrate.
Identifier: GO:0008757
Synonyms: S-adenosyl methionine-dependent methyltransferase activity; SAM-dependent methyltransferase activity
Parent terms: is a methyltransferase activity
Child terms with annotated genes: phosphatidyl-N-methylethanolamine N-methyltransferase activity (1); DNA (cytosine-5-)-methyltransferase activity (4); phenylethanolamine N-methyltransferase activity (1); phosphatidylethanolamine N-methyltransferase activity (1); protein C-terminal S-isoprenylcysteine carboxyl O-methyltransferase activity (1); protein-L-isoaspartate (D-aspartate) O-methyltransferase activity (2); thioether S-methyltransferase activity (1); nicotinamide N-methyltransferase activity (1); thiopurine S-methyltransferase activity (1); mRNA methyltransferase activity (12); rRNA methyltransferase activity (22); protein-glutamate O-methyltransferase activity (1); site-specific DNA-methyltransferase (adenine-specific) activity (2); polyprenyldihydroxybenzoate methyltransferase activity (1); catechol O-methyltransferase activity (2); arginine N-methyltransferase activity (13); lysine N-methyltransferase activity (63); tRNA (guanine) methyltransferase activity (11); tRNA (adenine) methyltransferase activity (4); tRNA (cytidine) methyltransferase activity (9); acetylserotonin O-methyltransferase activity (1); glycine N-methyltransferase activity (1); protein-L-histidine N-tele-methyltransferase activity (2); protein C-terminal leucine carboxyl O-methyltransferase activity (1); thiol S-methyltransferase activity (2); tRNA (uracil(54)-C5)-methyltransferase activity, S-adenosyl methionine-dependent (1); guanidinoacetate N-methyltransferase activity (1); carnosine N-methyltransferase activity (1); amine N-methyltransferase activity (1); arsenite methyltransferase activity (2); protein-glutamine N-methyltransferase activity (4); histamine N-methyltransferase activity (1); 3-demethylubiquinol 3-O-methyltransferase activity (1); RNA cap trimethylguanosine synthase activity (1); N-terminal protein N-methyltransferase activity (2); protein-cysteine methyltransferase activity (2); protein-L-histidine N-pros-methyltransferase activity (2); 3-demethylubiquinone 3-O-methyltransferase activity (1); diphthine methyl ester synthase activity (1); RNA 5'-gamma-phosphate methyltransferase activity (1)
